Gene list: short stride length
Species: Mus musculus (genes given as human orthologs)
Database: Harmonizome dataset MPO Gene-Phenotype Associations
Description: reduced average distance between steps (Mammalian Phenotype Ontology, MP_0001407)
Link: http://www.informatics.jax.org/searches/Phat.cgi?id=MP:0001407
Set type: phenotype
Association: gene-phenotype associations from phenotyping studies of knockout mice
Measurement: association by various assays depending on phenotype

Genes (44):
SELENOP, NPAS3, VPS13A, MECP2, STUB1, SLC17A5, IDS, FXR1, GLRB, DMD, HIP1, KCNMA1, CACNA1A, ATM, FZD4, TPP1, ARSA, CPLX2, PREX2, HPRT1, CTSF, MCOLN1, PLCB4, DCTN1, GLRA1,
RAC3, HIPK2, HMBS, EPB41L3, RND3, PRKN, SLC6A3, PSAP, PARK7, GRID2, VDR, SPAST, CAV1, CLN3, KCNN2, AGA, ATP13A2, KL, HTT
